# Nr2e1 (nuclear receptor subfamily 2, group E, member 1)

Organism: Mus musculus
Source: TFLink, small-scale evidence

Targets (1):
- Atn1 (atrophin 1): inferred by curator [TRRUST]; PMID 16702404, 29087512
